Disease: Global developmental delay-nystagmus-short stature-corpus callosum hypoplasia-white matter abnormalities syndrome
Species: Homo sapiens
Database: Orphanet rare diseases and associated genes
Identifier: ORPHA:724143
Parent terms: is a Syndrome with corpus callosum agenesis/dysgenesis as a major feature; is a Multiple congenital anomalies/dysmorphic syndrome-intellectual disability; is a Genetic syndrome with corpus callosum agenesis/dysgenesis as a major feature; is a Genetic multiple congenital anomalies/dysmorphic syndrome-intellectual disability

Associated genes (1):
- WIPI2 (WD repeat domain, phosphoinositide interacting 2): disease-causing germline mutation(s), PMID:30968111
